Organism: Mus musculus
Source: Alliance of Genome Resources curated wild-type expression
Aspect: anatomical structure

Genes expressed here (17):
- C1ql1 (complement component 1, q subcomponent-like 1): (TS28, RNA in situ) PMID:20525073
- Cdh8 (cadherin 8): (TS28, immunohistochemistry) PMID:22860215
- Dpysl3 (dihydropyrimidinase-like 3): (TS28, RNA in situ) PMID:23420586; (TS27, immunohistochemistry) PMID:23420586; 1 more
- Etv1 (ets variant 1): (TS28, RNA in situ) PMID:25736805
- Gpr50 (G-protein-coupled receptor 50): (TS28, immunohistochemistry) PMID:22860215
- Gzmk (granzyme K): (TS28, RNA in situ) PMID:10407175
- Kiss1 (KiSS-1 metastasis-suppressor): (TS25, RNA in situ) PMID:24130552; (TS25, immunohistochemistry) PMID:24130552; 1 more
- Kit (Kit proto-oncogene receptor tyrosine kinase): (TS28, RNA in situ) PMID:25736805
- Ndn (necdin, MAGE family member): (TS27, immunohistochemistry) PMID:1394972
- Npff (neuropeptide FF-amide peptide precursor): (TS28, RNA in situ) PMID:16515822
- Npy1r (neuropeptide Y receptor Y1): (TS28, RNA in situ) PMID:9722158
- Npy2r (neuropeptide Y receptor Y2): (TS28, RNA in situ) PMID:9722158
- Podxl (podocalyxin-like): (TS28, RNA in situ) PMID:15661640; (TS27, RNA in situ) PMID:15661640
- Scgn (secretagogin, EF-hand calcium binding protein): (TS27, immunohistochemistry) PMID:20529129
- Slc17a5 (solute carrier family 17 (anion/sugar transporter), member 5): (TS28, immunohistochemistry) PMID:16023578
- Sst (somatostatin): (TS26, immunohistochemistry) PMID:21354131; (TS28, RNA in situ) PMID:8543156
- Th (tyrosine hydroxylase): (TS28, immunohistochemistry) PMID:23420586; (TS23, immunohistochemistry) PMID:23420586; 1 more

Further genes annotated to more specific terms (118):
- Wfs1 (wolframin ER transmembrane glycoprotein)
- Med1 (mediator complex subunit 1)
- Prkar1a (protein kinase, cAMP dependent regulatory, type I, alpha)
- Lhx6 (LIM homeobox protein 6)
- Mir7b (microRNA 7b)
- Cntn6 (contactin 6)
- Tmeff1 (transmembrane protein with EGF-like and two follistatin-like domains 1)
- Barhl2 (BarH like homeobox 2)
- Tnk2 (tyrosine kinase, non-receptor, 2)
- Lingo1 (leucine rich repeat and Ig domain containing 1)
- Bmp7 (bone morphogenetic protein 7)
- Adora2b (adenosine A2b receptor)
- Plagl1 (pleiomorphic adenoma gene-like 1)
- Cygb (cytoglobin)
- Slc32a1 (solute carrier family 32 (GABA vesicular transporter), member 1)
- Htr1d (5-hydroxytryptamine (serotonin) receptor 1D)
- Dmrtb1 (DMRT-like family B with proline-rich C-terminal, 1)
- Rpgrip1l (Rpgrip1-like)
- H1f10 (H1.10 linker histone)
- Htr1f (5-hydroxytryptamine (serotonin) receptor 1F)
- Sema4f (sema domain, immunoglobulin domain (Ig), TM domain, and short cytoplasmic domain)
- Avp (arginine vasopressin)
- Bmp4 (bone morphogenetic protein 4)
- Bsg (basigin)
- Mc3r (melanocortin 3 receptor)
- Slc17a7 (solute carrier family 17 (sodium-dependent inorganic phosphate cotransporter), member 7)
- Tspyl2 (TSPY-like 2)
- Cdh22 (cadherin 22)
- Fto (FTO alpha-ketoglutarate dependent dioxygenase)
- Htr1a (5-hydroxytryptamine (serotonin) receptor 1A)
- Adam11 (a disintegrin and metallopeptidase domain 11)
- Rxfp3 (relaxin family peptide receptor 3)
- Slc29a4 (solute carrier family 29 (nucleoside transporters), member 4)
- Crh (corticotropin releasing hormone)
- Agrp (agouti related neuropeptide)
- Cthrc1 (collagen triple helix repeat containing 1)
- Npy (neuropeptide Y)
- Ahi1 (Abelson helper integration site 1)
- Mir7-1 (microRNA 7-1)
- Cbln4 (cerebellin 4 precursor protein)
- Trh (thyrotropin releasing hormone)
- Camk2a (calcium/calmodulin-dependent protein kinase II alpha)
- Pdyn (prodynorphin)
- Txnl1 (thioredoxin-like 1)
- Prkar2b (protein kinase, cAMP dependent regulatory, type II beta)
- Hspb8 (heat shock protein family B (small) member 8)
- Hap1 (huntingtin-associated protein 1)
- Scg5 (secretogranin V)
- Sv2a (synaptic vesicle glycoprotein 2a)
- Prkar2a (protein kinase, cAMP dependent regulatory, type II alpha)
- Msi1 (musashi RNA-binding protein 1)
- Htr1b (5-hydroxytryptamine (serotonin) receptor 1B)
- Oxt (oxytocin)
- Elmo3 (engulfment and cell motility 3)
- Efna5 (ephrin A5)
- Hip1r (huntingtin interacting protein 1 related)
- Cadps2 (Ca2+-dependent activator protein for secretion 2)
- Mir335 (microRNA 335)
- C1ql3 (C1q-like 3)
- Mirlet7d (microRNA let7d)
- Gpr151 (G protein-coupled receptor 151)
- Mgll (monoglyceride lipase)
- Rorb (RAR-related orphan receptor beta)
- Pou3f4 (POU domain, class 3, transcription factor 4)
- Oxtr (oxytocin receptor)
- Map2k4 (mitogen-activated protein kinase kinase 4)
- Irs4 (insulin receptor substrate 4)
- Npy5r (neuropeptide Y receptor Y5)
- Prkaca (protein kinase, cAMP dependent, catalytic, alpha)
- Bst1 (bone marrow stromal cell antigen 1)
- Gpr155 (G protein-coupled receptor 155)
- Tub (TUB bipartite transcription factor)
- Reln (reelin)
- Cbln2 (cerebellin 2 precursor protein)
- Calcr (calcitonin receptor)
- Pou3f2 (POU domain, class 3, transcription factor 2)
- Mc4r (melanocortin 4 receptor)
- Gad2 (glutamic acid decarboxylase 2)
- Mir7-2 (microRNA 7-2)
- Rcan2 (regulator of calcineurin 2)
- Tbx3 (T-box 3)
- Pomc (pro-opiomelanocortin-alpha)
- Gabre (gamma-aminobutyric acid (GABA) A receptor, subunit epsilon)
- Atrnl1 (attractin like 1)
- Daglb (diacylglycerol lipase, beta)
- Nwd1 (NACHT and WD repeat domain containing 1)
- Gfap (glial fibrillary acidic protein)
- Bsx (brain specific homeobox)
- Lsamp (limbic system-associated membrane protein)
- Ghrh (growth hormone releasing hormone)
- Nos1 (nitric oxide synthase 1, neuronal)
- Cbln1 (cerebellin 1 precursor protein)
- Dagla (diacylglycerol lipase, alpha)
- Cartpt (CART prepropeptide)
- Cul5 (cullin 5)
- Peg3 (paternally expressed 3)
- Amhr2 (anti-Mullerian hormone type 2 receptor)
- Prkacb (protein kinase, cAMP dependent, catalytic, beta)
- Lepr (leptin receptor)
- H13 (histocompatibility 13)
- Sox3 (SRY (sex determining region Y)-box 3)
- Gad1 (glutamate decarboxylase 1)
- Six6 (sine oculis-related homeobox 6)
- Gprin1 (G protein-regulated inducer of neurite outgrowth 1)
- Esr1 (estrogen receptor 1 (alpha))
- Epha5 (Eph receptor A5)
- Slc17a6 (solute carrier family 17 (sodium-dependent inorganic phosphate cotransporter), member 6)
- Cited1 (Cbp/p300-interacting transactivator with Glu/Asp-rich carboxy-terminal domain 1)
- Runx1t1 (RUNX1 translocation partner 1)
- Usp8 (ubiquitin specific peptidase 8)
- Kirrel3 (kirre like nephrin family adhesion molecule 3)
- Fos (Fos proto-oncogene, AP-1 transcription factor subunit)
- Rtn4 (reticulon 4)
- Otp (orthopedia homeobox)
- Adcy1 (adenylate cyclase 1)
- Cnr1 (cannabinoid receptor 1)
- Msi2 (musashi RNA-binding protein 2)
- Prkar1b (protein kinase, cAMP dependent regulatory, type I beta)

Structure: hypothalamus periventricular zone
Identifier: EMAPA:35421
Parent terms: part of hypothalamus
Child terms with annotated genes: arcuate nucleus (66); paraventricular hypothalamic nucleus (80); supraoptic nucleus (20)
